Pathway: vincristine pharmacodynamics pathway
Species: Homo sapiens
Database: Rat Genome Database Pathway Ontology annotations
Description: The pathway of vincristne-target interaction and of the biochemical or physiological responses to drug. The drug interacts with tubulin and disrupts microtubules function, particularly those at the mitotic spindle. Genetic variations can cause differences in the response of the organism to the drug.
Identifier: PW:0001680
Parent terms: is a vincristine drug pathway
Evidence codes: EXP inferred from experiment

Genes annotated directly: EXP from SMPDB (10):
- ABCC3 (ATP binding cassette subfamily C member 3)
- ABCC1 (ATP binding cassette subfamily C member 1 (ABCC1 blood group))
- RALBP1 (ralA binding protein 1)
- ABCB1 (ATP binding cassette subfamily B member 1)
- CDKN1A (cyclin dependent kinase inhibitor 1A)
- TP53 (tumor protein p53)
- TUBA1B (tubulin alpha 1b)
- TUBB1 (tubulin beta 1 class VI)
- ABCC2 (ATP binding cassette subfamily C member 2)
- ABCC10 (ATP binding cassette subfamily C member 10)
